# autosomal dominant intellectual developmental disorder 23

Organism: Mus musculus
Source: Alliance of Genome Resources disease annotations
Evidence codes: IEA electronic annotation

An autosomal dominant intellectual developmental disorder that has material basis in an autosomal dominant mutation of the SETD5 gene on chromosome 3p25.3.

Associated genes (1):
- Setd5 (SET domain containing 5): implicated via orthology, IEA based on SETD5 (Hsa)

Identifier: DOID:0070053
Synonyms: autosomal dominant mental retardation 23; autosomal dominant non-syndromic intellectual disability 23; CORNELIA DE LANGE-LIKE SYNDROME; INTELLECTUAL DISABILITY-FACIAL DYSMORPHISM SYNDROME DUE TO SETD5 HAPLOINSUFFICIENCY; MRD23
Parent terms: is a autosomal dominant intellectual developmental disorder
